# UHRF2

Organism: Homo sapiens
Source: miEAA, miRTarBase mature

microRNAs (4):
- hsa-let-7a-5p
- hsa-miR-222-3p
- hsa-miR-30a-5p
- hsa-miR-335-5p
